negative regulation of Toll signaling pathway
Sus scrofa, Gene Ontology annotations

Any process that stops, prevents, or reduces the frequency, rate or extent of the Tl signaling pathway.

Identifier: GO:0045751
Synonyms: down regulation of Toll signaling pathway; down-regulation of Toll signaling pathway; downregulation of Toll signaling pathway; negative regulation of Tl signaling pathway; negative regulation of Tl signalling pathway
Parent terms: is a regulation of Toll signaling pathway; is a negative regulation of signal transduction
Regulates: negatively regulates Toll signaling pathway
Aspect: biological process
Evidence codes: IEA electronic annotation

Genes annotated directly (2):
- SIGIRR (single Ig and TIR domain containing): involved in, IEA
- NLRP12 (NLR family pyrin domain containing 12): involved in, IEA
